# eye disease

Organism: Homo sapiens
Source: Harmonizome dataset DISEASES Experimental Gene-Disease Association Evidence Scores
Set type: disease
Association: gene-disease associations by integrating evidence from experimental studies
Measurement: genetic association by data aggregation from genome-wide association and other genetic association studies

An eye and adnexa disease that is located_in the eye. (Human Disease Ontology, DOID_5614)

Genes (228):
HTRA1, CFH, SKIC2, TGFBR3, LOXL1, CFB, APOC1, LRRK1, TCF4, ATOH7, KIAA0825, CDKN2B, MTAP, FOXO1, BICC1, COL8A1, IBTK, TNFRSF10A, LAMA2, CARD10, RDH5, COL5A1, FNDC3B, PLEKHA7, LPAR1,
LINC02692, CYP26A1, SIX1, IER3, SLC16A8, CAV1, NOTCH4, TGFBR1, COL8A2, LIPC, TJP1, CHRNG, HS6ST3, ADAMTS6, SHISA6, MCUB, CHRND, RAD51B, MYO1D, GLT8D2, NELFE, TMEM248, ZMAT4, CFI, SMAD3,
ARID5B, ZFPM2, COL11A1, COL4A3, MAP3K19, ATF6B, TNXB, CHSY1, RASGRF1, ARHGAP22, SRBD1, VKORC1L1, KCNQ5, ADAMTS9, PTPRR, GRIA4, TJP2, CETP, PDGFRA, VEGFA, PLXDC2, DCLK1, C3, FRK, GK2,
C14orf39, GAS7, CHEK2, KCNMB2, CACNA1D, BMP2, B3GLCT, NT5DC1, COL10A1, REST, PCCA, TMCO1, BCAS3, RORB, NR3C2, RERE, ZWINT, ZBTB18, VAX2, CNDP2, TXNRD2, ARID3A, PLA2G12A, MYSM1, SOD2,
MBP, NCKAP5, FSTL5, MCHR2, STOML1, RBFOX1, SATB2, CCNL1, VEPH1, TOMM40, TBC1D21, PTPRG, RREB1, NECTIN2, UBXN4, BMP3, RESF1, NDST4, DNAH5, BHLHE40, SMPDL3B, EYS, SCPEP1, MAML2, AMY1A,
FOXF1, MBL2, PTGES3, INSR, UST, TYR, LMO7, PPP3CA, MC4R, ELOVL5, TNFSF4, OSCP1, TIPARP, KLHDC7A, KCNE3, POU5F1B, SUCLG2, MIR29B2CHG, NMRK2, POSTN, KCNK1, MAGI1, MPRIP, UCHL3, WDR27,
TNR, CREB5, RAB30, SGCZ, ABCC4, THSD7B, CLIC5, USP53, GRAMD2B, BNC2, GLI3, CDH8, DHX15, SAMD5, KNG1, CADM2, KLF5, DAB2, MIPEP, ASPA, DIPK2A, ANXA6, ZNF285, NAV3, TPT1,
MTOR, FAM241A, ZNF536, DENND1A, PTPRN2, SCML4, ADCY2, ZNF692, PLPPR5, FABP5, HABP2, RNF135, FLI1, SFRP4, PML, PDE7A, OR5M3, SRPK2, TACC2, SPTBN1, BMP6, CA8, CLSTN2, LPP, PPP1R3B,
PTPRD, GCOM1, CHAF1B, RPTOR, TAC1, AP1B1, MSRA, FHIT, DNAH9, NUDCD1, ROS1, ERI1, GATA4, SEMA4F, PARP8, CNTN5, SLC8A3, MFAP3L, WIPF3, CHD4, EIF2AK4, EIF3H, CAPN9, BCL11B, ABCA1,
CTNND2, RUNX1, GABRG3
